# translation activator activity

Organism: Canis lupus familiaris
Source: Gene Ontology annotations
Aspect: molecular function
Evidence codes: IBA biological aspect of ancestor; IEA electronic annotation

Any of a group of soluble proteins functioning in the activation of ribosome-mediated translation of mRNA into a polypeptide.

Genes annotated directly (3):
- BOLL (boule homolog, RNA binding protein): enables, IBA; IEA
- DAZL (deleted in azoospermia like): enables, IBA; IEA
- MIF4GD (MIF4G domain containing): enables, IBA; IEA

Genes annotated directly: enables, IEA (4):
PAIP1, DHX29, LARP1, CTIF

Identifier: GO:0008494
Parent terms: is a translation regulator activity
